Organism: Mus musculus
Source: TransmiR v3, ChIP-seq

Level 1: binding at a predicted promoter (3):
mmu-mir-7237 mmu-mir-5119 mmu-mir-6236

Transcription factor: Usp16 (ubiquitin specific peptidase 16)
